Organism: Homo sapiens
Source: Harmonizome dataset GWAS Catalog SNP-Phenotype Associations
Set type: phenotype
Association: gene-phenotype associations by manual GWAS curation
Measurement: genetic association by data aggregation from genome-wide association and other genetic association studies

Genes (13):
NAT8, CCL28, SLCO5A1, CADPS, NRG1, GTF2E2, CNTN1, COMMD10, KIF13B, ADGRL2, ISM1, PRKCE, CCDC178

Gene set: Metabolite levels (X-11787)
Link: https://www.ebi.ac.uk/gwas/search?query=Metabolite levels (X-11787)
